Organism: Homo sapiens
Source: miEAA, RNALocate mature

microRNAs (333):
hsa-let-7a-5p, hsa-let-7b-3p, hsa-let-7b-5p, hsa-let-7c-3p, hsa-let-7c-5p, hsa-let-7d-3p, hsa-let-7d-5p, hsa-let-7e-5p, hsa-let-7f-5p, hsa-let-7g-5p, hsa-let-7i-3p, hsa-let-7i-5p, hsa-miR-1-3p, hsa-miR-100-5p, hsa-miR-101-3p, hsa-miR-103a-2-5p, hsa-miR-103a-3p, hsa-miR-106a-5p, hsa-miR-106b-3p, hsa-miR-107, hsa-miR-10a-3p, hsa-miR-10a-5p, hsa-miR-10b-5p, hsa-miR-1180-3p, hsa-miR-1180-5p,
hsa-miR-122-5p, hsa-miR-1224-5p, hsa-miR-124-3p, hsa-miR-124-5p, hsa-miR-1246, hsa-miR-1248, hsa-miR-1250-3p, hsa-miR-1250-5p, hsa-miR-1255a, hsa-miR-1255b-5p, hsa-miR-125a-3p, hsa-miR-125a-5p, hsa-miR-125b-5p, hsa-miR-126-3p, hsa-miR-1262, hsa-miR-1266-3p, hsa-miR-1266-5p, hsa-miR-1268a, hsa-miR-1268b, hsa-miR-1269b, hsa-miR-127-3p, hsa-miR-1270, hsa-miR-1272, hsa-miR-1275, hsa-miR-128-1-5p,
hsa-miR-128-3p, hsa-miR-1285-3p, hsa-miR-1291, hsa-miR-1292-5p, hsa-miR-1293, hsa-miR-1296-3p, hsa-miR-1296-5p, hsa-miR-1301-5p, hsa-miR-1306-3p, hsa-miR-1306-5p, hsa-miR-1307-3p, hsa-miR-130a-3p, hsa-miR-130b-3p, hsa-miR-130b-5p, hsa-miR-132-3p, hsa-miR-133a-3p, hsa-miR-133b, hsa-miR-134-3p, hsa-miR-134-5p, hsa-miR-136-5p, hsa-miR-138-5p, hsa-miR-139-3p, hsa-miR-139-5p, hsa-miR-140-3p, hsa-miR-140-5p,
hsa-miR-145-5p, hsa-miR-146b-5p, hsa-miR-148a-3p, hsa-miR-148b-3p, hsa-miR-149-3p, hsa-miR-149-5p, hsa-miR-151a-3p, hsa-miR-151a-5p, hsa-miR-152-3p, hsa-miR-152-5p, hsa-miR-154-5p, hsa-miR-155-5p, hsa-miR-15a-5p, hsa-miR-15b-5p, hsa-miR-16-5p, hsa-miR-17-3p, hsa-miR-17-5p, hsa-miR-181a-2-3p, hsa-miR-181a-3p, hsa-miR-181a-5p, hsa-miR-181b-5p, hsa-miR-181c-3p, hsa-miR-181c-5p, hsa-miR-181d-3p, hsa-miR-181d-5p,
hsa-miR-182-5p, hsa-miR-184, hsa-miR-185-5p, hsa-miR-186-5p, hsa-miR-187-3p, hsa-miR-188-3p, hsa-miR-188-5p, hsa-miR-18a-3p, hsa-miR-18a-5p, hsa-miR-18b-5p, hsa-miR-1908-3p, hsa-miR-1908-5p, hsa-miR-191-5p, hsa-miR-192-5p, hsa-miR-193a-5p, hsa-miR-193b-3p, hsa-miR-193b-5p, hsa-miR-194-5p, hsa-miR-196a-5p, hsa-miR-196b-3p, hsa-miR-196b-5p, hsa-miR-197-3p, hsa-miR-1972, hsa-miR-1973, hsa-miR-198,
hsa-miR-199a-3p, hsa-miR-199a-5p, hsa-miR-19b-3p, hsa-miR-200c-3p, hsa-miR-206, hsa-miR-20a-5p, hsa-miR-20b-3p, hsa-miR-20b-5p, hsa-miR-21-3p, hsa-miR-21-5p, hsa-miR-210-3p, hsa-miR-210-5p, hsa-miR-2110, hsa-miR-212-3p, hsa-miR-214-3p, hsa-miR-22-3p, hsa-miR-22-5p, hsa-miR-221-3p, hsa-miR-221-5p, hsa-miR-222-3p, hsa-miR-224-5p, hsa-miR-23a-3p, hsa-miR-23b-3p, hsa-miR-23b-5p, hsa-miR-24-2-5p,
hsa-miR-24-3p, hsa-miR-25-3p, hsa-miR-25-5p, hsa-miR-26a-1-3p, hsa-miR-26a-5p, hsa-miR-26b-5p, hsa-miR-27a-3p, hsa-miR-27b-3p, hsa-miR-27b-5p, hsa-miR-28-3p, hsa-miR-28-5p, hsa-miR-296-5p, hsa-miR-299-3p, hsa-miR-29a-3p, hsa-miR-29a-5p, hsa-miR-29b-1-5p, hsa-miR-29b-2-5p, hsa-miR-29b-3p, hsa-miR-29c-3p, hsa-miR-30a-3p, hsa-miR-30a-5p, hsa-miR-30b-5p, hsa-miR-30c-2-3p, hsa-miR-30c-5p, hsa-miR-30d-5p,
hsa-miR-30e-3p, hsa-miR-30e-5p, hsa-miR-31-5p, hsa-miR-3127-5p, hsa-miR-3177-3p, hsa-miR-3192-3p, hsa-miR-3192-5p, hsa-miR-3198, hsa-miR-32-5p, hsa-miR-320a-3p, hsa-miR-320b, hsa-miR-320c, hsa-miR-323a-3p, hsa-miR-324-3p, hsa-miR-324-5p, hsa-miR-328-3p, hsa-miR-328-5p, hsa-miR-330-3p, hsa-miR-331-3p, hsa-miR-339-3p, hsa-miR-339-5p, hsa-miR-33a-5p, hsa-miR-340-5p, hsa-miR-342-3p, hsa-miR-342-5p,
hsa-miR-346, hsa-miR-34a-5p, hsa-miR-34b-5p, hsa-miR-34c-5p, hsa-miR-3605-5p, hsa-miR-361-5p, hsa-miR-362-5p, hsa-miR-363-3p, hsa-miR-363-5p, hsa-miR-3648, hsa-miR-3651, hsa-miR-3654, hsa-miR-365a-3p, hsa-miR-365a-5p, hsa-miR-3662, hsa-miR-370-3p, hsa-miR-374a-5p, hsa-miR-374b-5p, hsa-miR-375-3p, hsa-miR-376a-3p, hsa-miR-376c-3p, hsa-miR-378a-5p, hsa-miR-378c, hsa-miR-382-5p, hsa-miR-3908,
hsa-miR-3917, hsa-miR-3928-5p, hsa-miR-409-3p, hsa-miR-410-3p, hsa-miR-410-5p, hsa-miR-411-5p, hsa-miR-421, hsa-miR-423-3p, hsa-miR-423-5p, hsa-miR-424-3p, hsa-miR-424-5p, hsa-miR-425-3p, hsa-miR-425-5p, hsa-miR-431-3p, hsa-miR-432-5p, hsa-miR-433-3p, hsa-miR-433-5p, hsa-miR-4446-3p, hsa-miR-4467, hsa-miR-4485-5p, hsa-miR-4488, hsa-miR-449a, hsa-miR-449c-5p, hsa-miR-450a-5p, hsa-miR-452-5p,
hsa-miR-4525, hsa-miR-455-3p, hsa-miR-4687-3p, hsa-miR-4728-5p, hsa-miR-4745-5p, hsa-miR-4750-5p, hsa-miR-4787-3p, hsa-miR-483-3p, hsa-miR-483-5p, hsa-miR-484, hsa-miR-485-3p, hsa-miR-486-5p, hsa-miR-490-3p, hsa-miR-491-5p, hsa-miR-493-5p, hsa-miR-494-3p, hsa-miR-494-5p, hsa-miR-495-3p, hsa-miR-497-5p, hsa-miR-500a-3p, hsa-miR-501-3p, hsa-miR-501-5p, hsa-miR-502-3p, hsa-miR-503-5p, hsa-miR-505-3p,
hsa-miR-505-5p, hsa-miR-513a-5p, hsa-miR-532-3p, hsa-miR-532-5p, hsa-miR-542-5p, hsa-miR-543, hsa-miR-548h-5p, hsa-miR-574-3p, hsa-miR-574-5p, hsa-miR-582-5p, hsa-miR-584-5p, hsa-miR-589-3p, hsa-miR-589-5p, hsa-miR-590-5p, hsa-miR-595, hsa-miR-598-3p, hsa-miR-598-5p, hsa-miR-615-3p, hsa-miR-615-5p, hsa-miR-629-5p, hsa-miR-638, hsa-miR-641, hsa-miR-652-3p, hsa-miR-654-5p, hsa-miR-660-5p,
hsa-miR-663a, hsa-miR-664a-3p, hsa-miR-664a-5p, hsa-miR-671-5p, hsa-miR-675-3p, hsa-miR-7-5p, hsa-miR-708-5p, hsa-miR-744-3p, hsa-miR-744-5p, hsa-miR-760, hsa-miR-765, hsa-miR-766-3p, hsa-miR-769-5p, hsa-miR-877-5p, hsa-miR-9-5p, hsa-miR-92a-1-5p, hsa-miR-92a-2-5p, hsa-miR-92a-3p, hsa-miR-92b-3p, hsa-miR-92b-5p, hsa-miR-93-3p, hsa-miR-93-5p, hsa-miR-937-3p, hsa-miR-940, hsa-miR-941,
hsa-miR-95-3p, hsa-miR-95-5p, hsa-miR-96-5p, hsa-miR-98-5p, hsa-miR-99a-3p, hsa-miR-99a-5p, hsa-miR-99b-3p, hsa-miR-99b-5p

microRNA set: Mitochondrion
